# Molluscum contagiosum virus subtype 1 MC101L (gene: MC101L)

Organism: Homo sapiens
Source: Enrichr library Virus-Host PPI P-HIPSTer 2020
Set type: human proteins that interact, or are predicted to interact, with a virus or viral protein
Resource: http://phipster.org/

Genes (18):
APP, BRCA1, EP300, ESR1, GRB2, RB1, RBL1, SFN, SRC, STAT1, STAT3, VARS1, YWHAB, YWHAE, YWHAG, YWHAH, YWHAQ, YWHAZ
